Regulator: POU1F1 (POU class 1 homeobox 1)
Organism: Homo sapiens
Source: RegNetwork

Targets (19):
BDKRB1, CGA, CREBBP, ETS1, GATA2, GH1, GH2, GHR, INSM1, JUN, NR1I2, NR1I3, NR3C1, PITX1, POU1F1, PRL, REN, TSHB, VDR
